RP11-325L7.1
Homo sapiens, miEAA, NPInter mature

microRNAs (4):
- hsa-miR-338-3p
- hsa-miR-324-3p
- hsa-miR-362-5p
- hsa-miR-500b-5p
